Organism: Mus musculus
Source: miEAA, GO Annotations indirect mature

microRNAs (1):
mmu-miR-487b-3p

microRNA set: positive regulation of MHC class I biosynthetic process (GO:0045345)
